positive regulation of transcription DNA-templated
Homo sapiens, miEAA, miRPathDB GO Biological process mature

microRNAs (176):
hsa-miR-6789-5p hsa-miR-524-5p hsa-miR-19b-3p hsa-miR-92a-2-5p hsa-miR-95-5p hsa-miR-1185-2-3p hsa-miR-146b-5p hsa-miR-1185-1-3p hsa-miR-31-5p hsa-miR-495-3p hsa-miR-181b-5p hsa-miR-99a-5p hsa-miR-205-5p hsa-miR-149-5p hsa-miR-6813-5p hsa-miR-675-5p hsa-miR-503-5p hsa-miR-410-3p hsa-miR-27b-3p hsa-let-7f-2-3p hsa-miR-422a hsa-miR-300 hsa-miR-182-5p hsa-miR-128-3p hsa-miR-6820-5p
hsa-miR-146a-5p hsa-miR-548l hsa-miR-218-5p hsa-miR-26a-5p hsa-miR-144-3p hsa-miR-30d-5p hsa-miR-34c-5p hsa-let-7c-5p hsa-miR-199a-5p hsa-miR-302a-5p hsa-miR-20a-5p hsa-miR-4700-5p hsa-miR-646 hsa-miR-4720-3p hsa-miR-29c-3p hsa-miR-27a-3p hsa-miR-1179 hsa-miR-140-5p hsa-miR-302b-5p hsa-miR-128-1-5p hsa-miR-451a hsa-miR-126-3p hsa-miR-98-3p hsa-miR-23b-3p hsa-miR-200a-5p
hsa-miR-20b-5p hsa-miR-133b hsa-miR-98-5p hsa-miR-214-3p hsa-let-7a-3p hsa-miR-107 hsa-miR-429 hsa-miR-155-3p hsa-miR-206 hsa-miR-6733-5p hsa-miR-184 hsa-miR-378b hsa-miR-17-5p hsa-miR-15b-5p hsa-let-7b-5p hsa-miR-145-5p hsa-miR-424-5p hsa-miR-452-5p hsa-miR-221-3p hsa-miR-4467 hsa-miR-423-5p hsa-miR-9-3p hsa-miR-181a-5p hsa-miR-125a-5p hsa-miR-29b-3p
hsa-miR-4756-5p hsa-miR-155-5p hsa-miR-219a-5p hsa-miR-381-3p hsa-miR-3177-3p hsa-miR-4804-3p hsa-miR-1908-3p hsa-miR-9-5p hsa-miR-106b-5p hsa-miR-4763-3p hsa-miR-33a-5p hsa-miR-324-5p hsa-let-7c-3p hsa-miR-6083 hsa-miR-518c-3p hsa-miR-141-3p hsa-miR-135a-5p hsa-miR-135b-5p hsa-miR-4675 hsa-miR-744-5p hsa-miR-199a-3p hsa-miR-365a-3p hsa-miR-892b hsa-miR-148a-3p hsa-miR-1207-5p
hsa-miR-212-3p hsa-miR-153-3p hsa-miR-195-5p hsa-miR-200a-3p hsa-miR-185-5p hsa-miR-5692a hsa-miR-139-5p hsa-miR-6739-5p hsa-miR-625-5p hsa-miR-92a-1-5p hsa-miR-624-3p hsa-miR-200c-3p hsa-miR-22-3p hsa-miR-543 hsa-miR-1296-5p hsa-miR-519a-3p hsa-miR-449a hsa-miR-486-3p hsa-miR-190a-3p hsa-miR-10a-3p hsa-miR-130a-3p hsa-let-7g-3p hsa-miR-203a-3p hsa-miR-8485 hsa-miR-30c-5p
hsa-miR-491-5p hsa-miR-125b-5p hsa-miR-33b-5p hsa-miR-19a-3p hsa-miR-6835-3p hsa-miR-497-5p hsa-miR-93-5p hsa-miR-223-3p hsa-miR-2277-5p hsa-miR-34a-5p hsa-miR-5011-5p hsa-miR-138-5p hsa-miR-6838-5p hsa-miR-326 hsa-miR-302d-5p hsa-let-7a-2-3p hsa-miR-200b-3p hsa-miR-133a-3p hsa-miR-615-3p hsa-miR-378a-3p hsa-miR-328-5p hsa-miR-103a-3p hsa-miR-18a-5p hsa-miR-30b-5p hsa-miR-494-3p
hsa-miR-762 hsa-miR-196b-5p hsa-miR-21-5p hsa-miR-101-3p hsa-miR-574-3p hsa-miR-130b-3p hsa-miR-29a-3p hsa-let-7b-3p hsa-miR-548at-5p hsa-miR-15a-5p hsa-miR-604 hsa-miR-1277-5p hsa-miR-34b-5p hsa-miR-204-5p hsa-miR-4761-3p hsa-miR-505-3p hsa-let-7f-1-3p hsa-miR-3153 hsa-miR-34a-3p hsa-miR-4741 hsa-miR-198 hsa-miR-10b-5p hsa-miR-378c hsa-miR-106a-5p hsa-miR-6885-5p
hsa-miR-519c-3p
